GO term: atrioventricular node cell fate commitment
Species: Mus musculus
Database: Gene Ontology annotations
Description: The commitment of cells to atrioventricular (AV) node cell fates and their capacity to differentiate into AV node cells.
Identifier: GO:0060929
Synonyms: AV node cell fate commitment
Parent terms: is a cardiac pacemaker cell fate commitment; part of atrioventricular node cell differentiation
Aspect: biological process
Evidence codes: IMP mutant phenotype

Genes annotated directly (2):
- Nkx2-5 (NK2 homeobox 5): acts upstream of or within, IMP (occurs in atrioventricular node; results in commitment to cardiac muscle cell) PMID:15109497
- Tbx5 (T-box 5): involved in, IMP PMID:15289437
